# ribonuclease activity (GO:0004540)

Organism: Caenorhabditis elegans
Source: WormEnrichr library GO Molecular Function 2018
Set type: genes annotated to a Gene Ontology molecular function

Genes (18):
- C46G7.1 (Ribonuclease kappa)
- cps-6 (Endonuclease G, mitochondrial)
- cpsf-3 (Cleavage and polyadenylation specificity factor subunit 3)
- crn-4 (3'-5' exonuclease crn-4)
- endu-1 (Endoribonuclease endu-1)
- endu-2 (EndoU domain-containing protein)
- F49C12.12 (DUF1648 domain-containing protein;Ribonuclease kappa)
- ire-1 (Serine/threonine-protein kinase;non-specific serine/threonine protein kinase)
- nobh-1 (RNA-binding protein NOB1)
- popl-1 (Ribonucleases P/MRP protein subunit popl-1)
- popl-4 (Ribonuclease P protein subunit p29)
- rde-8 (RNase NYN domain-containing protein)
- rnst-2 (Ribonuclease T2 protein rnst-2)
- smg-5 (PIN domain-containing protein)
- smg-6 (PIN domain-containing protein;PINc domain-containing protein)
- smg-7 (DNA/RNA-binding domain-containing protein)
- Y53F4B.39 (Beta-lactamase-like protein 2 homolog)
- ZK1127.5 (putative RNA 3'-terminal phosphate cyclase-like protein)
